GO term: negative regulation of sodium-dependent phosphate transport
Species: Homo sapiens
Database: Gene Ontology annotations
Description: Any process that stops, prevents, or reduces the frequency, rate or extent of sodium-dependent phosphate transport.
Identifier: GO:2000119
Parent terms: is a negative regulation of transport; is a regulation of sodium-dependent phosphate transport
Regulates: negatively regulates sodium-dependent phosphate transport
Aspect: biological process
Evidence codes: IDA direct assay

Genes annotated directly (1):
- SFRP4 (secreted frizzled related protein 4): involved in, IDA PMID:12952927; IDA PMID:16151791
